Phenotype: Hypotonia
Organism: Homo sapiens
Source: Human Phenotype Ontology gene annotations (part 5 of 5)
Further genes annotated only to more specific terms: 449
Hypotonia is an abnormally low muscle tone (the amount of tension or resistance to movement in a muscle). Even when relaxed, muscles have a continuous and passive partial contraction which provides some resistance to passive stretching. Hypotonia thus manifests as diminished resistance to passive stretching. Hypotonia is not the same as muscle weakness, although the two conditions can co-exist.
Identifier: HP:0001252
Synonyms: Low muscle tone; Low or weak muscle tone; Muscle hypotonia; Muscular hypotonia
Parent terms: is a Abnormal muscle tone
Child terms with annotated genes: Facial hypotonia (57); Generalized hypotonia (700); Neonatal hypotonia (202); Severe muscular hypotonia (70); Axial hypotonia (364); Floppy infant (205); Appendicular hypotonia (27); Oral motor hypotonia (3); Frog-leg posture (3)

Genes with this phenotype in their diseases, continued:
- GNPTAB: mucolipidosis type II (OMIM:252500, 1/5)
- FBXO22: Tayoun-Maawali syndrome (OMIM:621184, 4/7)
- MARK2: autosomal dominant intellectual developmental disorder 76 (OMIM:621285, 1/1)
- MAP3K20: Congenital fiber-type disproportion myopathy (ORPHA:2020, very frequent); myopathy, centronuclear, 6, with fiber-type disproportion (OMIM:617760, 3/5)
- SEC24C: 22q11.2 deletion syndrome (ORPHA:567, very frequent)
- SGCE: myoclonic dystonia 11 (OMIM:159900, occasional)
- B9D2: Isolated Joubert syndrome (ORPHA:475, very frequent)
- TPR: intellectual developmental disorder, autosomal recessive 79 (OMIM:620393, 1/2)
- DOCK3: neurodevelopmental disorder with impaired intellectual development, hypotonia, and ataxia (OMIM:618292, 2/2)
- RPS20: Familial colorectal cancer Type X (ORPHA:440437, frequent)
- EDNRB: Waardenburg syndrome type 4A (OMIM:277580)
- ISCA2: Multiple mitochondrial dysfunctions syndrome type 4 (ORPHA:457406, frequent)
- HSD17B10: HSD10 disease, infantile type (ORPHA:391428, frequent); HSD10 mitochondrial disease (OMIM:300438)
- SCO1: mitochondrial complex IV deficiency, nuclear type 1 (OMIM:220110, 2/2)
- DMPK (DM1 protein kinase): myotonic dystrophy type 1 (OMIM:160900)
- COL5A1: Classical Ehlers-Danlos syndrome (ORPHA:287, frequent)
- TAOK1: developmental delay with or without intellectual impairment or behavioral abnormalities (OMIM:619575, 16/28)
- CHD4: Sifrim-Hitz-Weiss syndrome (OMIM:617159, 4/5)
- MYMK: Carey-Fineman-Ziter syndrome 1 (OMIM:254940); Carey-Fineman-Ziter syndrome (ORPHA:1358, very frequent)
- SIN3A: chromosome 15q24 deletion syndrome (OMIM:613406, 16/40); 15q24 microdeletion syndrome (ORPHA:94065, frequent)
- BCAS3: Hengel-Maroofian-Schols syndrome (OMIM:619641, 1/15)
- GLS: developmental and epileptic encephalopathy, 71 (OMIM:618328, 3/3)
- NUP133: Galloway-Mowat syndrome 8 (OMIM:618349, 4/4); Galloway-Mowat syndrome (ORPHA:2065, occasional)
- SIX3: holoprosencephaly 2 (OMIM:157170)
- GRIK2 (glutamate ionotropic receptor kainate type subunit 2): neurodevelopmental disorder with impaired language and ataxia and with or without seizures (OMIM:619580, 1/11)
- ALG11: ALG11-congenital disorder of glycosylation (OMIM:613661, 2/2)
- WDR81: Dysequilibrium syndrome (ORPHA:1766, very frequent)
- GRIN1: neurodevelopmental disorder with or without hyperkinetic movements and seizures, autosomal recessive (OMIM:617820, 4/4); neurodevelopmental disorder with or without hyperkinetic movements and seizures, autosomal dominant (OMIM:614254, 1/2); developmental and epileptic encephalopathy 101 (OMIM:619814, 1/2)
- EZH2: Weaver syndrome (OMIM:277590, 2/3)
- DDC: Aromatic L-amino acid decarboxylase deficiency (ORPHA:35708, frequent)
- CUX1: global developmental delay with or without impaired intellectual development (OMIM:618330, 3/9)
- EEF1A2 (eukaryotic translation elongation factor 1 alpha 2): developmental and epileptic encephalopathy, 33 (OMIM:616409, 1/1)
- UQCC3: mitochondrial complex III deficiency nuclear type 9 (OMIM:616111, 1/1)
- GM2A: Tay-Sachs disease AB variant (OMIM:272750, 1/1)
- TNNT1: nemaline myopathy 5C, autosomal dominant (OMIM:620389, 1/2)
- MSH6: Lynch syndrome (ORPHA:144, frequent)
- KCNK9: Birk-Barel syndrome (OMIM:612292)
- HS2ST1: neurofacioskeletal syndrome with or without renal agenesis (OMIM:619194, 2/4)
- CKAP2L (cytoskeleton associated protein 2L): Filippi syndrome (ORPHA:3255, frequent)
- ALG3: ALG3-CDG (ORPHA:79321, very frequent)
- PCK2: Phosphoenolpyruvate carboxykinase deficiency (ORPHA:2880, occasional)
- RNF125: Tenorio syndrome (OMIM:616260, 4/6)
- HPRT1: Lesch-Nyhan syndrome (OMIM:300322, 2/2)
- KIF5A: myoclonus, intractable, neonatal (OMIM:617235, 3/3)
- IFIH1: Aicardi-Goutieres syndrome 7 (OMIM:615846, 1/5); Singleton-Merten syndrome 1 (OMIM:182250)
- DUOXA2: Familial thyroid dyshormonogenesis (ORPHA:95716, occasional)
- LAMA1: ataxia - intellectual disability - oculomotor apraxia - cerebellar cysts syndrome (OMIM:615960, occasional); Ataxia-intellectual disability-oculomotor apraxia-cerebellar cysts syndrome (ORPHA:370022, occasional)
- ASXL3: Bainbridge-Ropers syndrome (OMIM:615485, 14/15)
- NRXN1: Pitt-Hopkins-like syndrome 2 (OMIM:614325)
- SIX6: anophthalmia/microphthalmia-esophageal atresia syndrome (OMIM:206900)
- KICS2: autosomal recessive intellectual developmental disorder 83 (OMIM:621100, 4/5)
- NAV3: neurodevelopmental disorder with poor or absent speech, dysmorphic facies, and behavioral abnormalities (OMIM:621182, 3/11)
- RALGAPA1: neurodevelopmental disorder with hypotonia, neonatal respiratory insufficiency, and thermodysregulation (OMIM:618797, 4/4)
- OPHN1 (oligophrenin 1): X-linked intellectual disability-cerebellar hypoplasia syndrome (ORPHA:137831, frequent)
- ABCC8: Isolated permanent neonatal diabetes mellitus (ORPHA:99885, occasional); Transient neonatal diabetes mellitus (ORPHA:99886, occasional)
- CYP27B1: vitamin D-dependent rickets, type 1A (OMIM:264700)
- P4HB: Cole-Carpenter syndrome (ORPHA:2050, frequent)
- MAP3K7: cardiospondylocarpofacial syndrome (OMIM:157800, 1/1)
- COX20: mitochondrial complex IV deficiency, nuclear type 11 (OMIM:619054, 1/1)
- BCS1L: mitochondrial complex III deficiency nuclear type 1 (OMIM:124000)
- KANK1: cerebral palsy, spastic quadriplegic, 2 (OMIM:612900)
- CCDC141: Kallmann syndrome (ORPHA:478, occasional)
- ADGRV1: Genetic epilepsy with febrile seizure plus (ORPHA:36387, occasional)
- HMGCL: 3-hydroxy-3-methylglutaric aciduria (ORPHA:20, frequent); 3-hydroxy-3-methylglutaric aciduria (OMIM:246450, 11/34)
- AMOTL1 (angiomotin like 1): craniofaciocardiohepatic syndrome (OMIM:621192, 1/1)
- NDUFA12: mitochondrial complex I deficiency, nuclear type 23 (OMIM:618244, 1/1)
- TPM3: Congenital fiber-type disproportion myopathy (ORPHA:2020, very frequent)
- GEMIN5: neurodevelopmental disorder with cerebellar atrophy and motor dysfunction (OMIM:619333, 26/29)
- ATXN7L3: Harel-Tora neurodevelopmental syndrome (OMIM:621377, 7/9)
- HECW2: neurodevelopmental disorder with hypotonia, seizures, and absent language (OMIM:617268, 1/1)
- UQCC2: mitochondrial complex III deficiency nuclear type 7 (OMIM:615824, 1/1)
- P4HTM: HIDEA syndrome (ORPHA:436141, obligate)
- ADGRL1: developmental delay, behavioral abnormalities, and neuropsychiatric disorders (OMIM:620065, 4/9)
- SUCLA2: mitochondrial DNA depletion syndrome, encephalomyopathic form with methylmalonic aciduria (OMIM:612073, 14/14)
- NONO: intellectual developmental disorder, X-linked, syndromic 34 (OMIM:300967, 1/1)
- PHKA2: glycogen storage disease IXa1 (OMIM:306000, 2/15); Glycogen storage disease due to liver phosphorylase kinase deficiency (ORPHA:264580, very rare)
- TBL1XR1: Pierpont syndrome (OMIM:602342, 6/6); intellectual developmental disorder, autosomal dominant 41 (OMIM:616944, 1/1); Pierpont syndrome (ORPHA:487825, very frequent)
- ERCC8: Cockayne syndrome type 1 (OMIM:216400, 1/1); Cockayne syndrome type 1 (ORPHA:90321, occasional)
- GALE: galactose epimerase deficiency (OMIM:230350)
- COL25A1: Congenital fibrosis of extraocular muscles (ORPHA:45358, occasional)
- PEX19 (peroxisomal biogenesis factor 19): Infantile Refsum disease (ORPHA:772, frequent); Neonatal adrenoleukodystrophy (ORPHA:44, very frequent); peroxisome biogenesis disorder 12A (Zellweger) (OMIM:614886, 1/1)
- TCF20: developmental delay with variable intellectual impairment and behavioral abnormalities (OMIM:618430, 2/2)
- FLRT3: Kallmann syndrome (ORPHA:478, occasional)
- LAMA2: Laminin subunit alpha 2-related congenital muscular dystrophy (ORPHA:258, very frequent); congenital merosin-deficient muscular dystrophy 1A (OMIM:607855, 9/9)
- TRPV6: Neonatal severe primary hyperparathyroidism (ORPHA:417, very frequent)
- PPFIBP1: neurodevelopmental disorder with seizures, microcephaly, and brain abnormalities (OMIM:620024, 5/16)
- COL13A1: Synaptic congenital myasthenic syndrome (ORPHA:98915, frequent); congenital myasthenic syndrome 19 (OMIM:616720)
- SLC26A2: Diastrophic dysplasia (ORPHA:628, frequent)
- NKX2-5: Deletion 5q35 syndrome (ORPHA:1627, frequent); Athyreosis (ORPHA:95713, very frequent); Thyroid ectopia (ORPHA:95712, very frequent)
- MAN2B1: Alpha-mannosidosis, infantile form (ORPHA:309282, frequent); alpha-mannosidosis (OMIM:248500)
- KCNJ10 (potassium inwardly rectifying channel subfamily J member 10): EAST syndrome (OMIM:612780)
- ZDHHC9: Lujan-Fryns syndrome (ORPHA:776, very frequent)
- YY1: Gabriele-de Vries syndrome (ORPHA:506358, frequent); Gabriele de Vries syndrome (OMIM:617557, 3/10)
- NFIX: Malan overgrowth syndrome (OMIM:614753, 4/5); Marshall-Smith syndrome (OMIM:602535)
- NDUFS8 (NADH:ubiquinone oxidoreductase core subunit S8): mitochondrial complex I deficiency, nuclear type 2 (OMIM:618222, 1/1); Isolated complex I deficiency (ORPHA:2609, very frequent)
- GLYCTK: D-glyceric aciduria (OMIM:220120, 3/3)
- SLC6A19: Hartnup disease (ORPHA:2116, very frequent)
- MMADHC: Homocystinuria-megaloblastic anemia cblD type (OMIM:620952, 1/1); methylmalonic aciduria and homocystinuria type cblD (OMIM:277410)
- MOCS3: Molybdenum cofactor deficiency, type B2 (OMIM:621373, 1/1)
- FGF13 (fibroblast growth factor 13): Genetic epilepsy with febrile seizure plus (ORPHA:36387, occasional); developmental and epileptic encephalopathy, 90 (OMIM:301058, 2/7)
- MGAT2: MGAT2-CDG (ORPHA:79329, frequent)
- EHMT1: Kleefstra syndrome 1 (OMIM:610253, 49/125); Kleefstra syndrome due to a point mutation (ORPHA:261652, very rare); Kleefstra syndrome due to 9q34 microdeletion (ORPHA:96147, very frequent)
- DCPS: Al-Raqad syndrome (OMIM:616459, 3/3)
- PPT1: neuronal ceroid lipofuscinosis 1 (OMIM:256730)
- TRMT10C: combined oxidative phosphorylation defect type 30 (OMIM:616974, 2/2)
- TRIM8: focal segmental glomerulosclerosis and neurodevelopmental syndrome (OMIM:619428, 1/5)
- MRE11: ataxia-telangiectasia-like disorder 1 (OMIM:604391, 1/2)
- RCC1: infection-induced acute-onset axonal neuropathy (OMIM:621333, 22/23)
- PSAP: combined PSAP deficiency (OMIM:611721); Atypical Gaucher disease due to saposin C deficiency (ORPHA:309252, occasional); metachromatic leukodystrophy due to saposin B deficiency (OMIM:249900, 1/1); 1 more
- RFC2: Williams syndrome (ORPHA:904, frequent)
- ANOS1: Kallmann syndrome (ORPHA:478, occasional)
- CACNA1I: neurodevelopmental disorder with speech impairment and with or without seizures (OMIM:620114, 3/6)
- PRODH: hyperprolinemia type 1 (OMIM:239500)
- ATP5MK: Isolated ATP synthase deficiency (ORPHA:254913, frequent)
- MAPRE2: skin creases, congenital symmetric circumferential, 2 (OMIM:616734)
- NACC1: neurodevelopmental disorder with epilepsy, cataracts, feeding difficulties, and delayed brain myelination (OMIM:617393, 6/7)
- MEF2C: 5q14.3 microdeletion syndrome (ORPHA:228384, very frequent); neurodevelopmental disorder with hypotonia, stereotypic hand movements, and impaired language (OMIM:613443, 5/6)
- LIMK1: Williams syndrome (ORPHA:904, frequent)
- SLC52A2: Brown-Vialetto-van Laere syndrome 2 (OMIM:614707)
- ZFP57: Transient neonatal diabetes mellitus (ORPHA:99886, occasional)
- COL1A1: Ehlers-Danlos syndrome, arthrochalasia type (OMIM:130060); Arthrochalasia Ehlers-Danlos syndrome (ORPHA:1899, frequent); Classical Ehlers-Danlos syndrome (ORPHA:287, frequent)
- MOGS: MOGS-congenital disorder of glycosylation (OMIM:606056)
- MSH2: Lynch syndrome (ORPHA:144, frequent)
- ESAM: neurodevelopmental disorder with intracranial hemorrhage, seizures, and spasticity (OMIM:620371, 9/9)
- COL1A2: Arthrochalasia Ehlers-Danlos syndrome (ORPHA:1899, frequent)
- PPCS: cardiomyopathy, dilated, 2c (OMIM:618189, 1/3)
- POU1F1: pituitary hormone deficiency, combined, 1 (OMIM:613038); Hypothyroidism due to deficient transcription factors involved in pituitary development or function (ORPHA:226307, occasional)
- ACSL4: intellectual developmental disorder, X-linked 63 (OMIM:300387, 2/8); Alport syndrome-intellectual disability-midface hypoplasia-elliptocytosis syndrome (ORPHA:86818, frequent)
- POLE: Familial colorectal cancer Type X (ORPHA:440437, frequent); IMAGe syndrome (ORPHA:85173, very frequent)
- ELN: Autosomal dominant cutis laxa (ORPHA:90348, occasional); Williams-Beuren syndrome (OMIM:194050, frequent); Williams syndrome (ORPHA:904, frequent)
- NFIA: brain malformations with or without urinary tract defects (OMIM:613735, 1/1); 1p31p32 microdeletion syndrome (ORPHA:401986, frequent)
- MT-ND3: Isolated complex I deficiency (ORPHA:2609, very frequent)
- FKBP14: Ehlers-Danlos syndrome, kyphoscoliotic type, 2 (OMIM:614557, 7/7)
- EXOSC9: Pontocerebellar hypoplasia type 1 (ORPHA:2254, very frequent)
- GATM: L-Arginine:glycine amidinotransferase deficiency (ORPHA:35704, occasional)
- FKBP6: Williams syndrome (ORPHA:904, frequent)
- PPA2: sudden cardiac failure, infantile (OMIM:617222, 1/7)
- VAMP1: myasthenic syndrome, congenital, 25, presynaptic (OMIM:618323, 1/1)
- COL4A1: Walker-Warburg syndrome (ORPHA:899, very frequent)
- SNRPN: Prader-Willi syndrome due to paternal deletion of 15q11q13 type 2 (ORPHA:177904, frequent); Prader-Willi syndrome due to paternal deletion of 15q11q13 type 1 (ORPHA:177901, frequent); Prader-Willi syndrome due to maternal uniparental disomy of chromosome 15 (ORPHA:98754, frequent)
- CHRNA1: myasthenic syndrome, congenital, 1B, fast-channel (OMIM:608930)
- SLC32A1: Genetic epilepsy with febrile seizure plus (ORPHA:36387, occasional); developmental and epileptic encephalopathy 114 (OMIM:620774, 4/4)
- ZSWIM6 (zinc finger SWIM-type containing 6): neurodevelopmental disorder with movement abnormalities, abnormal gait, and autistic features (OMIM:617865, 7/7)
- TBC1D24: Epilepsy of infancy with migrating focal seizures (ORPHA:293181, frequent); DOORS syndrome (OMIM:220500); developmental and epileptic encephalopathy, 16 (OMIM:615338, 2/2)
- PEX10: Infantile Refsum disease (ORPHA:772, frequent); Neonatal adrenoleukodystrophy (ORPHA:44, very frequent); peroxisome biogenesis disorder 6A (Zellweger) (OMIM:614870, 1/1); 1 more
- RNU4ATAC (RNA, U4atac small nuclear): Roifman syndrome (OMIM:616651, 5/6)
- WDR11 (WD repeat domain 11): Kallmann syndrome (ORPHA:478, occasional)
- TBX1: 22q11.2 deletion syndrome (ORPHA:567, very frequent); 22q11.2 duplication syndrome (ORPHA:1727, frequent); velocardiofacial syndrome (OMIM:192430, 29/38)
- FRA10AC1: neurodevelopmental disorder with growth retardation, dysmorphic facies, and corpus callosum abnormalities (OMIM:620113, 5/5)
- UQCRFS1: mitochondrial complex III deficiency, nuclear type 10 (OMIM:618775, 2/2)
- PYGL: Glycogen storage disease due to liver glycogen phosphorylase deficiency (ORPHA:369, occasional)
- AHI1: Joubert syndrome with ocular anomaly (ORPHA:220493, very frequent); Isolated Joubert syndrome (ORPHA:475, very frequent); Joubert syndrome 3 (OMIM:608629, 4/4)
- COX5A: mitochondrial complex IV deficiency, nuclear type 20 (OMIM:619064)
- RIT1: Noonan syndrome (ORPHA:648, frequent)
- ASXL2: Shashi-Pena syndrome (OMIM:617190, 6/6)
- COQ8A: autosomal recessive ataxia due to ubiquinone deficiency (OMIM:612016, 1/2); Autosomal recessive ataxia due to ubiquinone deficiency (ORPHA:139485, frequent)
- HRAS: Linear nevus sebaceus syndrome (ORPHA:2612, very frequent)
- YWHAG: developmental and epileptic encephalopathy, 56 (OMIM:617665, 1/4)
- AMER1: osteopathia striata with cranial sclerosis (OMIM:300373)
- FRRS1L: developmental and epileptic encephalopathy, 37 (OMIM:616981, 3/8)
- PMPCB (peptidase, mitochondrial processing subunit beta): multiple mitochondrial dysfunctions syndrome 6 (OMIM:617954, 4/5)
- GOLGA2: developmental delay with hypotonia, myopathy, and brain abnormalities (OMIM:620240, 3/3)
- LHX4 (LIM homeobox 4): Hypothyroidism due to deficient transcription factors involved in pituitary development or function (ORPHA:226307, occasional)
- NDUFS6: Isolated complex I deficiency (ORPHA:2609, very frequent)
- VPS13A: VPS13A-related neurodegenerative disease (OMIM:200150, 1/1)
- POMK: Walker-Warburg syndrome (ORPHA:899, very frequent)
- XYLT1: Desbuquois dysplasia 2 (OMIM:615777, 2/7)
- PHF6: Borjeson-Forssman-Lehmann syndrome (ORPHA:127, very frequent); Borjeson-Forssman-Lehmann syndrome (OMIM:301900)
- TPO: Familial thyroid dyshormonogenesis (ORPHA:95716, occasional)
- COQ7: primary coenzyme Q10 deficiency 8 (OMIM:616733)
- LGI4: arthrogryposis multiplex congenita 1, neurogenic, with myelin defect (OMIM:617468, 1/1); Hypomyelination neuropathy-arthrogryposis syndrome (ORPHA:2680, very frequent)
- SEC24D: Cole-Carpenter syndrome (ORPHA:2050, frequent); Cole-Carpenter syndrome 2 (OMIM:616294, 4/5)
- TWNK: mitochondrial DNA depletion syndrome 7 (hepatocerebral type) (OMIM:271245, 2/2)
- NUBPL: Isolated complex I deficiency (ORPHA:2609, very frequent)
- ARVCF: 22q11.2 deletion syndrome (ORPHA:567, very frequent)
- LMBRD1: methylmalonic aciduria and homocystinuria type cblF (OMIM:277380); Methylmalonic acidemia with homocystinuria type cblF (ORPHA:79284, frequent)
- H4C3: Tessadori-van Haaften neurodevelopmental syndrome 1 (OMIM:619758, 2/3)
- GPC3: Simpson-Golabi-Behmel syndrome (ORPHA:373, occasional); Simpson-Golabi-Behmel syndrome type 1 (OMIM:312870, 2/6)
- PRRT2: Genetic epilepsy with febrile seizure plus (ORPHA:36387, occasional)
- SRD5A3: SRD5A3-congenital disorder of glycosylation (OMIM:612379, 7/7)
- STRA6: Matthew-Wood syndrome (ORPHA:2470, occasional); microphthalmia, syndromic 9 (OMIM:601186)
- PPP2R1A: Houge-Janssens syndrome 2 (OMIM:616362, 6/8); Houge-Janssens syndrome type 2 (ORPHA:457284, frequent)
- NR2F1: Optic atrophy-intellectual disability syndrome (ORPHA:401777, frequent); Bosch-Boonstra-Schaaf optic atrophy syndrome (OMIM:615722, 2/6)
- STT3B: STT3B-congenital disorder of glycosylation (OMIM:615597, 1/1)
- SEMA4A: Familial colorectal cancer Type X (ORPHA:440437, frequent)
- COX6B1 (cytochrome c oxidase subunit 6B1): mitochondrial complex IV deficiency, nuclear type 1 (OMIM:220110, 2/2)
- BMPR1A (bone morphogenetic protein receptor type 1A): Familial colorectal cancer Type X (ORPHA:440437, frequent)
- SMARCC2: Coffin-Siris syndrome 8 (OMIM:618362, 13/15)
- NDUFA8: mitochondrial complex I deficiency, nuclear type 37 (OMIM:619272, 1/2)
- COQ9: encephalopathy-hypertrophic cardiomyopathy-renal tubular disease syndrome (OMIM:614654)
- B3GAT3: Larsen-like syndrome, B3GAT3 type (OMIM:245600)
- NDUFB10: Isolated complex I deficiency (ORPHA:2609, very frequent)
- DDX3X: Toriello-Carey syndrome (ORPHA:3338, frequent); intellectual disability, X-linked 102 (OMIM:300958, 29/38)
- TMEM107: orofaciodigital syndrome 16 (OMIM:617563, 1/1)
- PGM2L1: neurodevelopmental disorder with hypotonia, dysmorphic facies, and skin abnormalities (OMIM:620191, 3/4)
- LIPT1: lipoyl transferase 1 deficiency (OMIM:616299, 1/1)
- SLF2: Atelis syndrome 1 (OMIM:620184, 2/7)
- HYMAI: Transient neonatal diabetes mellitus (ORPHA:99886, occasional)
- MACF1: lissencephaly 9 with complex brainstem malformation (OMIM:618325, 7/9)
- IQCB1: Leber congenital amaurosis (ORPHA:65, frequent)
- LUZP1: 1p36 deletion syndrome (ORPHA:1606, very frequent)
- MEG3: Kagami-Ogata syndrome due to paternal uniparental disomy of chromosome 14 (ORPHA:96334, occasional); Temple syndrome due to paternal 14q32.2 hypomethylation (ORPHA:254531, very frequent); Kagami-Ogata syndrome due to maternal 14q32.2 hypermethylation (ORPHA:254534, frequent); 3 more
- DCHS1: van Maldergem syndrome 1 (OMIM:601390, 2/2)
- GNAI1: neurodevelopmental disorder with hypotonia, impaired speech, and behavioral abnormalities (OMIM:619854, 21/23)
- HDAC4: 2q37 microdeletion syndrome (ORPHA:1001, very frequent); neurodevelopmental disorder with central hypotonia and dysmorphic facies (OMIM:619797, 6/6)
- RBM10 (RNA binding motif protein 10): TARP syndrome (OMIM:311900, 1/2)
- PCDHGC4: neurodevelopmental disorder with poor growth and skeletal anomalies (OMIM:619880, 10/19)
- DPF2: Coffin-Siris syndrome 7 (OMIM:618027, 4/7)
- PTEN: macrocephaly-autism syndrome (OMIM:605309, 1/3); Macrocephaly-intellectual disability-autism syndrome (ORPHA:210548, occasional); Bannayan-Riley-Ruvalcaba syndrome (ORPHA:109, occasional)
- RIN2: RIN2 syndrome (OMIM:613075, 3/3)
- HIBCH: 3-hydroxyisobutyryl-CoA hydrolase deficiency (OMIM:250620, 2/2); Neurodegeneration due to 3-hydroxyisobutyryl-CoA hydrolase deficiency (ORPHA:88639, very frequent)
- TMEM147: neurodevelopmental disorder with facial dysmorphism, absent language, and pseudo-pelger-huet anomaly (OMIM:620075, 3/23)
- CASK (calcium/calmodulin dependent serine protein kinase): syndromic X-linked intellectual disability Najm type (OMIM:300749, 3/5)
- MT-ATP6: Isolated ATP synthase deficiency (ORPHA:254913, frequent)
- KCNJ13: Leber congenital amaurosis (ORPHA:65, frequent)
- ATRX: X-linked alpha-thalassemia-intellectual disability syndrome (ORPHA:847, occasional); alpha-thalassemia/impaired intellectual development syndrome, X-linked (OMIM:301040, 1/1)
- NSD1: Sotos syndrome (ORPHA:821, frequent); Sotos syndrome (OMIM:117550, 4/4); Deletion 5q35 syndrome (ORPHA:1627, frequent)
- PEX12: Infantile Refsum disease (ORPHA:772, frequent); Neonatal adrenoleukodystrophy (ORPHA:44, very frequent); peroxisome biogenesis disorder type 3B (OMIM:266510, 1/1); 1 more
- TRNT1 (tRNA nucleotidyl transferase 1): congenital sideroblastic anemia-B-cell immunodeficiency-periodic fever-developmental delay syndrome (OMIM:616084)
- DOCK6: Adams-Oliver syndrome 2 (OMIM:614219)
- RAB18: Micro syndrome (ORPHA:2510, very frequent)
- KCNB1: developmental and epileptic encephalopathy, 26 (OMIM:616056, 2/3)
- PEX3: Infantile Refsum disease (ORPHA:772, frequent); Neonatal adrenoleukodystrophy (ORPHA:44, very frequent)
- COL12A1: Bethlem myopathy 2 (OMIM:616471, 1/1); Myopathic Ehlers-Danlos syndrome (ORPHA:536516, occasional)
- STXBP1 (syntaxin binding protein 1): developmental and epileptic encephalopathy, 4 (OMIM:612164, 12/15); STXBP1-related developmental and epileptic encephalopathy (ORPHA:599373, occasional)
- TMEM231: Joubert syndrome with oculorenal defect (ORPHA:2318, very frequent); Orofaciodigital syndrome type 6 (ORPHA:2754, frequent)
- NDUFAF6: mitochondrial complex I deficiency, nuclear type 17 (OMIM:618239)
- NBN: Nijmegen breakage syndrome (OMIM:251260, 1/1)
- OSGEP: Galloway-Mowat syndrome 3 (OMIM:617729, 1/2); Galloway-Mowat syndrome (ORPHA:2065, occasional)
- ADNP (activity dependent neuroprotector homeobox): ADNP-related multiple congenital anomalies - intellectual disability - autism spectrum disorder (OMIM:615873, 6/10)
- SLC52A3: Brown-Vialetto-van Laere syndrome 1 (OMIM:211530, 2/9)
- CHST3: Larsen-like syndrome, B3GAT3 type (OMIM:245600)
- BAIAP2: developmental and epileptic encephalopathy 120 (OMIM:621468, 2/3)
- GON7: Galloway-Mowat syndrome (ORPHA:2065, occasional)
- OTUD5: multiple congenital anomalies-neurodevelopmental syndrome, X-linked (OMIM:301056, 7/9)
- TG: Familial thyroid dyshormonogenesis (ORPHA:95716, occasional)
- PIGU: glycosylphosphatidylinositol biosynthesis defect 21 (OMIM:618590, 5/5)
- NFASC: neurodevelopmental disorder with central and peripheral motor dysfunction (OMIM:618356, 1/1)
- OCA2: Prader-Willi syndrome due to paternal deletion of 15q11q13 type 2 (ORPHA:177904, frequent); Prader-Willi syndrome due to paternal deletion of 15q11q13 type 1 (ORPHA:177901, frequent); Prader-Willi syndrome due to maternal uniparental disomy of chromosome 15 (ORPHA:98754, frequent)
- LIAS: lipoic acid synthetase deficiency (OMIM:614462, 1/1)
- SCN2A: Epilepsy of infancy with migrating focal seizures (ORPHA:293181, frequent); Genetic epilepsy with febrile seizure plus (ORPHA:36387, occasional); Alternating hemiplegia of childhood (ORPHA:2131, occasional)
- C2orf69: combined oxidative phosphorylation deficiency 53 (OMIM:619423, 9/11)
- SLC25A20: carnitine-acylcarnitine translocase deficiency (OMIM:212138)
- KIF1A: neuropathy, hereditary sensory and autonomic, type 2A (OMIM:201300)
- CHST14: Ehlers-Danlos syndrome, musculocontractural type 1 (OMIM:601776)
- FEM1B: neurodevelopmental disorder with behavioral, ear, and skeletal abnormalities (OMIM:621263, 1/2)
- ARHGAP31: Adams-Oliver syndrome 1 (OMIM:100300)
- DARS2: Leukoencephalopathy with brain stem and spinal cord involvement-high lactate syndrome (ORPHA:137898, very rare)
- RAC1: intellectual developmental disorder, autosomal dominant 48 (OMIM:617751, 4/7)
- LMNA: Congenital muscular dystrophy due to LMNA mutation (ORPHA:157973, frequent); Mandibuloacral dysplasia with type A lipodystrophy (ORPHA:90153, occasional); congenital muscular dystrophy due to LMNA mutation (OMIM:613205, 21/21); 2 more
- CCDC88A: PEHO-like syndrome (OMIM:617507, 3/3)
- PDE6D: Orofaciodigital syndrome type 6 (ORPHA:2754, frequent); Isolated Joubert syndrome (ORPHA:475, very frequent)
- SLC7A7: lysinuric protein intolerance (OMIM:222700, 4/9)
- ATP1A2: developmental and epileptic encephalopathy 98 (OMIM:619605, 4/6); Alternating hemiplegia of childhood (ORPHA:2131, occasional)
- PAK3: intellectual developmental disorder, X-linked 30 (OMIM:300558, 2/2)
- CRTAP: Cole-Carpenter syndrome (ORPHA:2050, frequent)
- MT-TL1: Kearns-Sayre syndrome (ORPHA:480, frequent)
- CACNA1A: Alternating hemiplegia of childhood (ORPHA:2131, occasional)
- HHAT: chondrodysplasia-pseudohermaphroditism syndrome (OMIM:600092, 1/2)
- TRIP4: congenital muscular dystrophy-respiratory failure-skin abnormalities-joint hyperlaxity syndrome (OMIM:617066, 4/4)
- SOX9: campomelic dysplasia (OMIM:114290, 1/5)
- LYRM4: combined oxidative phosphorylation deficiency 19 (OMIM:615595, 1/2)
- C12orf57: temtamy syndrome (OMIM:218340)
- MTRR: methylcobalamin deficiency type cblE (OMIM:236270, 1/2); Methylcobalamin deficiency type cblE (ORPHA:2169, frequent)
- BAP1: Kury-Isidor syndrome (OMIM:619762, 7/11)
- LINS1: intellectual developmental disorder, autosomal recessive 27 (OMIM:614340, 1/2)
- ALG13: developmental and epileptic encephalopathy, 36 (OMIM:300884, 1/1)
- PRKG2: spondylometaphyseal dysplasia, pagnamenta type (OMIM:619638, 1/1)
- IGF2: Silver-Russell syndrome 3 (OMIM:616489, 1/4)
- NDP: Norrie disease (ORPHA:649, occasional)
- RFXANK: MHC class II deficiency 2 (OMIM:620815, 1/1)
- SLC52A1: ariboflavinosis (OMIM:615026, 1/1)
- PIGN: multiple congenital anomalies-hypotonia-seizures syndrome 1 (OMIM:614080)
- IER3IP1: microcephaly, epilepsy, and diabetes syndrome 1 (OMIM:614231, 1/2)
- MPV17: mitochondrial DNA depletion syndrome 6 (hepatocerebral type) (OMIM:256810, 21/33)
- MTOR (mechanistic target of rapamycin kinase): Macrocephaly-intellectual disability-neurodevelopmental disorder-small thorax syndrome (ORPHA:457485, occasional)
- IDUA: Hurler syndrome (ORPHA:93473, very frequent)
- ACTA1: Congenital fiber-type disproportion myopathy (ORPHA:2020, very frequent); congenital myopathy 2B (OMIM:620265, 3/3); congenital myopathy 2c, severe infantile, autosomal dominant (OMIM:620278, 1/1)
- ALG6: ALG6-congenital disorder of glycosylation 1C (OMIM:603147, 1/1); ALG6-CDG (ORPHA:79320, frequent)
- ORAI1: combined immunodeficiency due to ORAI1 deficiency (OMIM:612782, 6/6)
- SMS: intellectual developmental disorder, X-linked, syndromic, Snyder-Robinson type (OMIM:309583)
- PLCB4: auriculocondylar syndrome 2 (OMIM:614669, 2/11); auriculocondylar syndrome 2B (OMIM:620458, 1/1)
- DPYS: Dihydropyrimidinuria (ORPHA:38874, occasional)
- MED13L: Developmental delay-facial dysmorphism syndrome due to MED13L deficiency (ORPHA:369891, frequent)
- ZNF423: Joubert syndrome with oculorenal defect (ORPHA:2318, very frequent)
- KDM2B: neurodevelopmental disorder with congenital cardiac defects and variable renal and ocular abnormalities (OMIM:621474, 7/16)
- LIFR: Stüve-Wiedemann syndrome (ORPHA:3206, occasional); Stüve-Wiedemann syndrome 1 (OMIM:601559, 6/6)
- MRPS22: hypotonia with lactic acidemia and hyperammonemia (OMIM:611719)
- VRK1: neuronopathy, distal hereditary motor, autosomal recessive 10 (OMIM:620542, 4/6); pontocerebellar hypoplasia type 1A (OMIM:607596, 1/2); Pontocerebellar hypoplasia type 1 (ORPHA:2254, very frequent)
- KCNH5: developmental and epileptic encephalopathy 112 (OMIM:620537, 4/20)
- VLDLR: cerebellar ataxia, impaired intellectual development, and dysequilibrium syndrome 1 (OMIM:224050); Dysequilibrium syndrome (ORPHA:1766, very frequent)
- RAI1: Smith-Magenis syndrome (ORPHA:819, very frequent); 17p11.2 microduplication syndrome (ORPHA:1713, very frequent); Smith-Magenis syndrome (OMIM:182290, 2/2)
- CCDC47: trichohepatoneurodevelopmental syndrome (OMIM:618268, 4/4)
- ERCC5: COFS syndrome (ORPHA:1466, very frequent)
- NDUFA6: Isolated complex I deficiency (ORPHA:2609, very frequent)
- ACOX1: peroxisomal acyl-CoA oxidase deficiency (OMIM:264470, 2/2); Peroxisomal acyl-CoA oxidase deficiency (ORPHA:2971, very frequent)
- NDUFB11: linear skin defects with multiple congenital anomalies 3 (OMIM:300952, 1/2); Isolated complex I deficiency (ORPHA:2609, very frequent)
- JMJD1C: 22q11.2 deletion syndrome (ORPHA:567, very frequent)
- PLAA: PLAA-associated neurodevelopmental disorder (ORPHA:521426, frequent); neurodevelopmental disorder with progressive microcephaly, spasticity, and brain anomalies (OMIM:617527, 13/15)
- TPRKB (TP53RK binding protein): Galloway-Mowat syndrome (ORPHA:2065, occasional)
- EMD: X-linked Emery-Dreifuss muscular dystrophy (ORPHA:98863, occasional)
- MAU2: Cornelia de Lange syndrome 7 (OMIM:621570, 1/1); Cornelia de Lange syndrome (ORPHA:199, occasional)
- TMEM43: Autosomal dominant Emery-Dreifuss muscular dystrophy (ORPHA:98853, occasional)
- HEPACAM: megalencephalic leukoencephalopathy with subcortical cysts 2B, remitting, with or without impaired intellectual development (OMIM:613926, 7/18); Macrocephaly-intellectual disability-autism syndrome (ORPHA:210548, occasional)
- REPS1: neurodegeneration with brain iron accumulation 7 (OMIM:617916, 1/2)

Genes in whose patients this phenotype was looked for and not seen (6):
- INPP5E : MORM syndrome (OMIM:610156, 0/14)
- COG2 (component of oligomeric golgi complex 2): congenital disorder of glycosylation, type IIq (OMIM:617395, 0/1)
- FASTKD5 (FASTK mitochondrial RNA regulator 5): (OMIM:621431, 0/1)
- PRKG2 : acromesomelic dysplasia 4 (OMIM:619636, 0/1)
- CACHD1 (cache domain containing 1): Davis-Wells syndrome (OMIM:621566, 0/4)
- SCO2 : myopia 6 (OMIM:608908, 0/4)
